ammonium transmembrane transport
Pseudomonas aeruginosa PAO1, Gene Ontology annotations

The process in which ammonium is transported across a membrane. Ammonium is the cation NH4+.

Identifier: GO:0072488
Synonyms: ammonium membrane transport
Parent terms: is a transmembrane transport; is a nitrogen compound transport
Aspect: biological process
Evidence codes: IBA biological aspect of ancestor; IEA electronic annotation

Genes annotated directly (2):
- amtB (ammonium transporter): involved in, IEA; IBA
- PA3039 (transporter): involved in, IEA; IBA
